Granulomatous rosacea
Homo sapiens, Enrichr library Rare Diseases AutoRIF Gene Lists

Set type: genes associated with a disease
Resource: https://amp.pharm.mssm.edu/geneshot/

Genes (221):
EGFR, IL17C, KLK10, HLA-DRA, POLL, HBA1, SMAD4, NOD2, INHA, S100A7, PTGS2, TGFB3, IL1B, HGF, UBC, CYP19A1, POLE, C3, IL13, BOLL, CXCL1, SPINK6, MRGPRX1, TLE5, CD4,
TGFB2, CYP2E1, MEN1, LPO, KIT, TLR1, STAT1, GSR, SPP1, CHIA, NOS2, AARS1, CD14, EGF, GSTP1, FRY, HLA-DRB1, KDR, F2RL1, NRXN3, MVD, NMS, CEACAM5, CAPS2, NRL,
RBP4, HIF1A, DAO, ABO, TET2, CDX2, CFP, MIP, ADIPOQ, GALE, TNF, CXCL9, TLR3, NAPA, GSTT1, KCP, KLK11, TF, MMP8, CMC2, SHBG, CARS1, BAD, TRPV2, CAD,
TERT, GSS, HERC2, DST, HLA-B, PRKN, NID1, NR1H3, SLC24A4, TRPV1, STH, DIO2, CD6, AVIL, TLR4, MUC5AC, IL1RN, MSN, CIC, MOS, SMAD2, IL1A, NPS, PDC, HTR3A,
PPL, MMP9, TGFB1, PALM, CCL2, IL1RAP, BTK, REN, SLC45A2, TRPA1, KRAS, MTOR, CDKN1A, UCHL1, TLR2, TES, BRAF, CD163, CXCL8, IL10, STAR, ACE, PIP, ANG, HMOX1,
MARS1, CXCL10, CXCL2, CCL20, TACR3, IRF4, OLAH, MYC, JAK2, FAP, SLPI, CORIN, TAT, APLN, PTS, TRPV3, MAL, LARS1, LAT, CDSN, CORT, VDR, RETN, TUB, CD68,
KLK5, AFP, MPO, BID, LPP, GSTM1, IL36R, PSMB9, HBD, PEPD, VIP, ADRA2A, NNT, SAA1, IL36G, TRH, SYK, HRC, HLA-DMB, IL16, ARC, BTNL2, ACD, G6PD, TG,
SPINK5, TRPV4, AVEN, EPCAM, HP, KY, CD1A, FST, PI3, ITCH, MRGPRX2, ATF4, RNASE7, VEGFA, ICAM1, GAL, CRP, TSLP, RARS1, MC1R, CXCL6, BCR, HLA-DMA, MALL, IL6,
TNN, P2RY11, TARS1, KLK7, SRL, HLA-DQA1, CD274, STAT3, HLA-DQB1, OCA2, ALDH2, HPR, PON1, IL18, CSK, CD34, BABAM2, POMC, EDNRB, NLRP3, CAPS
